Organism: Mus musculus
Source: miEAA, miRWalk GO mature

microRNAs (1):
mmu-miR-425-5p

microRNA set: GO0045261 proton transporting atp synthase complex catalytic core f 1
